Organism: Bos taurus
Source: Gene Ontology annotations
Aspect: biological process
Evidence codes: IBA biological aspect of ancestor

Genes annotated directly (1):
- VAMP4 (vesicle associated membrane protein 4): involved in, IBA

Further genes annotated to more specific terms (10):
ACSL3 ALDH7A1 ATP2C1 CLN3 CNST CSK G3MWX2 LYPLA1 PKDCC RACK1

GO term: regulation of Golgi to plasma membrane protein transport
Any process that modulates the frequency, rate or extent of the transport of proteins from the Golgi to the plasma membrane.
Identifier: GO:0042996
Parent terms: is a regulation of protein transport; is a regulation of vesicle-mediated transport; is a regulation of protein localization to plasma membrane
Regulates: regulates Golgi to plasma membrane protein transport
Child terms with annotated genes: negative regulation of Golgi to plasma membrane protein transport (5); positive regulation of Golgi to plasma membrane protein transport (5)
